Factor: CREB1 (cAMP responsive element binding protein 1) (part 10 of 10)
Species: Homo sapiens
Database: GTRD 20.06
Method: at least one ChIP-seq meta-cluster of the factor in the promoter, -1000 to +100 bp from the transcription start site

Bound genes, continued:
TBC1D13, TBC1D14, TBC1D15, TBC1D16, TBC1D17, TBC1D19, TBC1D2, TBC1D20, TBC1D22A, TBC1D22B, TBC1D23, TBC1D24, TBC1D25, TBC1D28, TBC1D29P, TBC1D2B, TBC1D30, TBC1D31, TBC1D32, TBC1D3P1, TBC1D3P1-DHX40P1, TBC1D3P6, TBC1D3P7, TBC1D4, TBC1D5,
TBC1D8, TBC1D8-AS1, TBC1D8B, TBC1D9, TBC1D9-AS1, TBC1D9B, TBCA, TBCB, TBCC, TBCCD1, TBCD, TBCEL, TBCK, TBK1, TBKBP1, TBL1X, TBL1XR1, TBL1Y, TBL2, TBL3, TBP, TBPL1, TBR1, TBX1, TBX10,
TBX15, TBX18, TBX2, TBX20, TBX21, TBX3, TBX4, TBX5, TBX6, TBXA2R, TBXAS1, TBXT, TC2N, TCAF1, TCAIM, TCAM1P, TCAP, TCEA1, TCEA2, TCEA3, TCEAL1, TCEAL2, TCEAL3, TCEAL4, TCEAL8,
TCEAL9, TCEANC, TCEANC2, TCERG1, TCERG1L, TCF12, TCF19, TCF20, TCF21, TCF23, TCF24, TCF25, TCF3, TCF4, TCF7, TCF7L1, TCF7L1-IT1, TCF7L2, TCFL5, TCHP, TCIM, TCIRG1, TCN2, TCOF1, TCP1,
TCP11L1, TCP11L2, TCTA, TCTN1, TCTN2, TCTN3, TDG, TDH, TDH-AS1, TDP1, TDP2, TDRD10, TDRD12, TDRD3, TDRD5, TDRD7, TDRD9, TDRKH, TDRKH-AS1, TDRP, TEAD1, TEAD2, TEAD3, TEAD4, TEC,
TECPR1, TECPR2, TECR, TECTA, TECTB, TEDC1, TEDC2, TEDC2-AS1, TEF, TEFM, TEKT1, TEKT2, TEKT3, TEKT4, TEKT5, TEKTL1, TELO2, Telomerase-vert, TEN1, TEN1-CDK3, TENM2, TENM3, TENM4, TENT2, TENT4A,
TENT4B, TENT5A, TENT5B, TENT5C, TENT5C-DT, TENT5D, TEP1, TEPSIN, TERB1, TERC, TERF1, TERF2, TERLR1, TERT, TES, TESC, TESK1, TESK2, TESMIN, TESPA1, TET1, TET2, TET3, TEX10, TEX12,
TEX14, TEX14BP, TEX15, TEX19, TEX2, TEX22, TEX261, TEX264, TEX29, TEX30, TEX38, TEX41, TEX44, TEX48, TEX50, TEX53, TEX54, TEX55, TEX9, TF, TFAM, TFAP2A, TFAP2C, TFAP2E, TFAP4,
TFB1M, TFB2M, TFCP2, TFCP2L1, TFDP1, TFDP2, TFE3, TFEB, TFF1, TFF2, TFF3, TFG, TFIP11, TFIP11-DT, TFPI, TFPI2, TFPT, TFR2, TFRC, TG, TGDS, TGFA, TGFB1, TGFB1I1, TGFB2,
TGFB3, TGFBI, TGFBR1, TGFBR2, TGFBR3, TGFBR3L, TGFBRAP1, TGIF1, TGIF2, TGIF2-RAB5IF, TGIF2LX, TGIF2LY, TGILR, TGM1, TGM2, TGM5, TGM6, TGM7, TGOLN2, TGS1, TH, TH2LCRR, THADA, THAP1, THAP10,
THAP11, THAP12, THAP2, THAP3, THAP4, THAP5, THAP6, THAP7, THAP7-AS1, THAP8, THAP9, THAP9-AS1, THBD, THBS1, THBS2, THBS3, THBS3-AS1, THBS4, THBS4-AS1, THEM4, THEM5, THEM6, THEMIS, THEMIS2, THG1L,
THNSL1, THNSL2, THOC1, THOC2, THOC3, THOC5, THOC6, THOC7, THOP1, THPO, THRA, THRAP3, THRB, THSD1, THSD4, THSD7A, THTPA, THUMPD1, THUMPD2, THUMPD3, THUMPD3-AS1, THY1, THYN1, TIA1, TIAF1,
TIAL1, TIALD, TIAM1, TIAM1-AS1, TIAM2, TICAM1, TICAM2, TICRR, TIE1, TIFA, TIGAR, TIGD1, TIGD2, TIGD3, TIGD4, TIGD5, TIGD6, TIGD7, TIGIT, TIMCC, TIMELESS, TIMM10, TIMM10B, TIMM13, TIMM17A,
TIMM17B, TIMM21, TIMM22, TIMM23, TIMM23B, TIMM29, TIMM44, TIMM50, TIMM8A, TIMM8B, TIMM9, TIMMDC1, TIMP1, TIMP2, TIMP3, TINAG, TINAGL1, TINCR, TINF2, TIPARP, TIPE1, TIPE2, TIPE3, TIPIN, TIPRL,
TIRAP, TIRAP-AS1, TJAP1, TJP1, TJP2, TJP3, TK1, TK2, TKFC, TKT, TLCD1, TLCD2, TLCD3A, TLCD3B, TLCD4, TLCD4-RWDD3, TLCD5, TLDC2, TLE1, TLE1-DT, TLE2, TLE3, TLE4, TLE5, TLE6,
TLK1, TLK2, TLL1, TLL2, TLN1, TLN2, TLNRD1, TLR1, TLR3, TLR5, TLR6, TLR9, TLX2, TM2D1, TM2D2, TM2D3, TM4SF1, TM4SF1-AS1, TM4SF19, TM4SF19-AS1, TM4SF4, TM4SF5, TM6SF1, TM6SF2, TM7SF2,
TM7SF3, TM9SF1, TM9SF2, TM9SF3, TM9SF4, TMA16, TMA7, TMBIM1, TMBIM4, TMBIM6, TMC1, TMC4, TMC6, TMC7, TMC8, TMCC1, TMCC1-DT, TMCC2, TMCC3, TMCO1, TMCO2, TMCO4, TMCO6, TMED1, TMED10,
TMED2, TMED3, TMED4, TMED5, TMED6, TMED7, TMED7-TICAM2, TMED8, TMED9, TMEFF1, TMEFF2, TMEM100, TMEM101, TMEM102, TMEM105, TMEM106A, TMEM106B, TMEM106C, TMEM107, TMEM108, TMEM109, TMEM109-DT, TMEM11, TMEM11-DT, TMEM114,
TMEM115, TMEM116, TMEM117, TMEM120A, TMEM120B, TMEM121, TMEM121B, TMEM123, TMEM123-DT, TMEM125, TMEM126A, TMEM126B, TMEM127, TMEM128, TMEM129, TMEM130, TMEM131, TMEM131L, TMEM132A, TMEM132B, TMEM132C, TMEM132E, TMEM132E-DT, TMEM134, TMEM135,
TMEM138, TMEM139, TMEM140, TMEM141, TMEM143, TMEM144, TMEM147, TMEM147-AS1, TMEM14A, TMEM14B, TMEM14B-DT, TMEM14C, TMEM150A, TMEM150B, TMEM150C, TMEM151A, TMEM154, TMEM156, TMEM158, TMEM160, TMEM161A, TMEM161B, TMEM161B-DT, TMEM163, TMEM164,
TMEM165, TMEM167A, TMEM167B, TMEM167B-DT, TMEM168, TMEM169, TMEM17, TMEM170A, TMEM170B, TMEM171, TMEM175, TMEM177, TMEM178A, TMEM178B, TMEM179, TMEM179B, TMEM18, TMEM18-DT, TMEM181, TMEM182, TMEM183A, TMEM183BP, TMEM184A, TMEM184B, TMEM184B-AS1,
TMEM184C, TMEM185A, TMEM185B, TMEM186, TMEM187, TMEM190, TMEM191A, TMEM191B, TMEM191C, TMEM192, TMEM196, TMEM198, TMEM198B, TMEM200A, TMEM200B, TMEM201, TMEM203, TMEM204, TMEM205, TMEM208, TMEM209, TMEM210, TMEM212, TMEM214, TMEM216,
TMEM217, TMEM218, TMEM219, TMEM220, TMEM220-AS1, TMEM221, TMEM222, TMEM223, TMEM229A, TMEM229B, TMEM230, TMEM231, TMEM232, TMEM234, TMEM237, TMEM238, TMEM238L, TMEM240, TMEM242, TMEM243, TMEM245, TMEM248, TMEM248P1, TMEM25, TMEM250,
TMEM253, TMEM254, TMEM255A, TMEM255B, TMEM256, TMEM258, TMEM259, TMEM26, TMEM26-AS1, TMEM260, TMEM263, TMEM263-DT, TMEM265, TMEM266, TMEM266-AS1, TMEM267, TMEM268, TMEM271, TMEM272, TMEM273, TMEM274P, TMEM277P, TMEM278, TMEM30A-DT, TMEM30CP,
TMEM33, TMEM35B, TMEM37, TMEM38A, TMEM38B, TMEM39A, TMEM39B, TMEM40, TMEM41A, TMEM41B, TMEM42, TMEM43, TMEM44, TMEM45A, TMEM45B, TMEM47, TMEM50A, TMEM50B, TMEM51, TMEM51-AS1, TMEM51-AS2, TMEM52, TMEM53, TMEM54, TMEM59,
TMEM59L, TMEM60, TMEM61, TMEM62, TMEM63A, TMEM63B, TMEM63C, TMEM64, TMEM65, TMEM67, TMEM68, TMEM69, TMEM70, TMEM71, TMEM72, TMEM72-AS1, TMEM74, TMEM74B, TMEM78, TMEM79, TMEM80, TMEM82, TMEM86A, TMEM86B, TMEM87A,
TMEM87B, TMEM8B, TMEM9, TMEM91, TMEM92, TMEM94, TMEM95, TMEM97, TMEM97P1, TMEM98, TMEM9B, TMF1, TMIE, TMLHE, TMOD1, TMOD2, TMOD3, TMPO, TMPO-AS1, TMPOP2, TMPPE, TMPRSS11B, TMPRSS11D, TMPRSS11E, TMPRSS11F,
TMPRSS12, TMPRSS13, TMPRSS3, TMPRSS4, TMPRSS6, TMPRSS9, TMSB10, TMSB15A, TMSB15B, TMSB4X, TMSB4XP4, TMT1A, TMT1B, TMTC1, TMTC2, TMTC3, TMTC4, TMUB1, TMUB2, TMX1, TMX2, TMX2-CTNND1, TMX3, TMX4, TNC,
TNFAIP1, TNFAIP2, TNFAIP3, TNFAIP6, TNFAIP8, TNFRSF10A, TNFRSF10A-DT, TNFRSF10B, TNFRSF10B-AS1, TNFRSF10C, TNFRSF10D, TNFRSF11A, TNFRSF11B, TNFRSF12A, TNFRSF14, TNFRSF17, TNFRSF19, TNFRSF1A, TNFRSF21, TNFRSF25, TNFRSF6B, TNFRSF8, TNFRSF9, TNFSF10, TNFSF12,
TNFSF12-TNFSF13, TNFSF13, TNFSF13B, TNFSF14, TNFSF18, TNFSF4, TNFSF8, TNFSF9, TNIK, TNIP1, TNIP2, TNK1, TNK2, TNKS, TNKS2, TNKS2-DT, TNNC1, TNNC2, TNNI2, TNNI3, TNNT1, TNNT2, TNNT3, TNPO1, TNPO1P1,
TNPO2, TNPO3, TNRC18, TNRC6A, TNRC6B, TNRC6C, TNRC6C-AS1, TNS1, TNS2, TNS2-AS1, TNS3, TNS4, TNXB, TOB1, TOB1-AS1, TOB2, TOE1, TOGARAM1, TOGARAM2, TOLLIP, TOLLIP-DT, TOM1, TOM1L1, TOM1L2, TOMM20,
TOMM20L, TOMM22, TOMM22P6, TOMM34, TOMM40, TOMM40L, TOMM5, TOMM6, TOMM7, TOMM70, TONSL, TOP1, TOP1MT, TOP2A, TOP2B, TOP3A, TOP3B, TOP6BL, TOPBP1, TOPORS, TOR1A, TOR1AIP1, TOR1AIP2, TOR1B, TOR2A,
TOR3A, TOR4A, TOX, TOX-DT, TOX2, TOX3, TOX4, TP53, TP53AIP1, TP53BP1, TP53BP2, TP53I11, TP53I13, TP53I3, TP53INP1, TP53INP2, TP53RK, TP53TG1, TP53TG5, TP73, TPBG, TPCN1, TPCN2, TPD52, TPD52L1,
TPD52L2, TPGS1, TPGS2, TPH1, TPH2, TPI1, TPI1P2, TPK1, TPM1, TPM2, TPM3, TPM3P9, TPM4, TPMT, TPO, TPP1, TPP2, TPPP, TPPP2, TPPP3, TPR, TPRA1, TPRG1, TPRG1L, TPRG1LP1,
TPRKB, TPRN, TPSG1, TPST1, TPST2, TPT1, TPTE, TPTE2-AS1, TPTEP1, TPX2, TRA2A, TRA2B, TRABD, TRABD-AS1, TRABD2B, TRADD, TRAF1, TRAF2, TRAF3, TRAF3IP2, TRAF3IP2-AS1, TRAF4, TRAF5, TRAF6, TRAF7,
TRAFD1, TRAIP, TRAJ30, TRAJ31, TRAJ35, TRAJ38, TRAJ46, TRAJ47, TRAJ52, TRAJ7, TRAJ8, TRAJ9, TRAK1, TRAK2, TRAM1, TRAM1L1, TRAM2, TRAM2-AS1, TRANK1, TRAP1, TRAPPC1, TRAPPC10, TRAPPC11, TRAPPC12, TRAPPC13,
TRAPPC14, TRAPPC2, TRAPPC2B, TRAPPC2L, TRAPPC3, TRAPPC4, TRAPPC5, TRAPPC6A, TRAPPC6B, TRAPPC8, TRAPPC9, TRAV1-2, TRAV10, TRAV12-1, TRAV12-2, TRAV13-1, TRAV13-2, TRAV17, TRAV18, TRAV2, TRAV20, TRAV25, TRAV3, TRAV40, TRAV41,
TRAV5, TRAV6, TRAV7, TRAV8-1, TRAV8-2, TRAV8-3, TRAV8-4, TRAV8-6, TRAV9-2, TRBC2, TRBJ2-7, TRBV10-2, TRBV12-1, TRBV13, TRBV14, TRBV16, TRBV20-1, TRBV20OR9-2, TRBV21-1, TRBV23-1, TRBV23OR9-2, TRBV28, TRBV29-1, TRBV29OR9-2, TRBV30,
TRBV7-1, TRBV7-2, TRBV7-3, TRBV7-4, TRBV7-6, TRBV7-9, TRBV8-1, TRBV9, TRCR1, TRD-AS1, TRDJ3, TRDMT1, TRDN-AS1, TRDV2, TREH, TREML1, TRERF1, TREX1, TREX2, TRG-AS1, TRGJ1, TRGJ2, TRGJP, TRGV1, TRGV11,
TRGV2, TRGV4, TRGV5P, TRGV7, TRGV9, TRIAP1, TRIB1, TRIB2, TRIB3, TRIDDENT, TRIM11, TRIM11-AS1, TRIM13, TRIM14, TRIM15, TRIM16, TRIM16L, TRIM17, TRIM2, TRIM21, TRIM22, TRIM23, TRIM24, TRIM25, TRIM26,
TRIM27, TRIM28, TRIM29, TRIM3, TRIM31, TRIM32, TRIM33, TRIM34, TRIM35, TRIM36, TRIM37, TRIM38, TRIM39, TRIM4, TRIM40, TRIM41, TRIM44, TRIM45, TRIM46, TRIM47, TRIM5, TRIM50, TRIM52, TRIM55, TRIM56,
TRIM59, TRIM59-IFT80, TRIM6, TRIM6-TRIM34, TRIM61, TRIM62, TRIM65, TRIM66, TRIM67, TRIM67-AS1, TRIM68, TRIM69, TRIM7, TRIM71, TRIM74, TRIM75, TRIM8, TRIM9, TRIML2, TRIO, TRIOBP, TRIP10, TRIP11, TRIP12, TRIP13,
TRIP4, TRIP6, TRIQK, TRIR, TRIT1, TRMO, TRMT1, TRMT10A, TRMT10B, TRMT10C, TRMT11, TRMT112, TRMT13, TRMT1L, TRMT2A, TRMT2B, TRMT44, TRMT5, TRMT6, TRMT61A, TRMT61B, TRMT9B, TRMU, TRNAU1AP, TRNP1,
TRNT1, TROAP, TRPA1, TRPC1, TRPC3, TRPC4, TRPC4AP, TRPC6, TRPC7, TRPM1, TRPM2, TRPM3, TRPM4, TRPM6, TRPM7, TRPM8, TRPS1, TRPT1, TRPV1, TRPV2, TRPV3, TRPV4, TRPV6, TRRAP, TRUB1,
TRUB2, TSACC, TSC1, TSC2, TSC22D1, TSC22D1-AS1, TSC22D2, TSC22D3, TSC22D4, TSEN15, TSEN2, TSEN34, TSEN54, TSFM, TSG101, TSGA10, TSGA10IP, TSHR, TSHZ1, TSHZ2, TSHZ3, TSKU, TSKU-AS1, TSLIG1, TSLIG2,
TSLIG3B, TSLIG3C, TSLP, TSN, TSNARE1, TSNAX, TSNAX-DISC1, TSNAX-DT, TSNAXIP1, TSPAN1, TSPAN10, TSPAN12, TSPAN13, TSPAN14, TSPAN15, TSPAN17, TSPAN18, TSPAN18-AS1, TSPAN19, TSPAN2, TSPAN3, TSPAN31, TSPAN33, TSPAN4, TSPAN5,
TSPAN6, TSPAN7, TSPAN8, TSPAN9, TSPEAR, TSPEAR-AS1, TSPO, TSPOAP1, TSPOAP1-AS1, TSPYL1, TSPYL2, TSPYL4, TSPYL5, TSR1, TSR2, TSR3, TSSC2, TSSC4, TSSK3, TSSK6, TST, TSTD1, TSTD2, TSTD3, TTBK1,
TTBK2, TTC1, TTC12, TTC12-DT, TTC13, TTC14, TTC14-DT, TTC16, TTC17, TTC19, TTC21A, TTC21B, TTC22, TTC23, TTC23L, TTC23L-AS1, TTC24, TTC27, TTC28, TTC28-AS1, TTC29, TTC3, TTC31, TTC32, TTC33,
TTC34, TTC36, TTC36-AS1, TTC38, TTC39A, TTC39A-AS1, TTC39B, TTC39C, TTC39C-AS1, TTC39DP, TTC4, TTC41P, TTC5, TTC6, TTC7A, TTC7B, TTC8, TTC9, TTC9-DT, TTC9B, TTC9C, TTF1, TTF2, TTI1, TTI2,
TTK, TTL, TTLL1, TTLL1-AS1, TTLL10, TTLL10-AS1, TTLL11, TTLL12, TTLL13, TTLL3, TTLL4, TTLL5, TTLL6, TTLL7, TTLL9, TTPA, TTPAL, TTR, TTTY14, TTTY15, TTYH1, TTYH2, TTYH3, TUB, TUBA1A,
TUBA1B, TUBA1C, TUBA3FP, TUBA4A, TUBA4B, TUBA8, TUBAL3, TUBAP11, TUBAP14, TUBAP4, TUBB, TUBB2A, TUBB2B, TUBB3, TUBB4A, TUBB4B, TUBB6, TUBB8, TUBB8P1, TUBB8P6, TUBD1, TUBE1, TUBG1, TUBG1P, TUBG2,
TUBGCP2, TUBGCP3, TUBGCP4, TUBGCP5, TUBGCP6, TUFM, TUFMP1, TUFT1, TUG1, TULP3, TULP4, TUNAR, TUSC1, TUSC2, TUSC3, TUSC7, TUT1, TUT4, TUT7, TVP23A, TVP23B, TVP23C, TVP23C-CDRT4, TWF1, TWF2,
TWF2-DT, TWIST1, TWNK, TWSG1, TWSG1-DT, TXK, TXLNA, TXLNB, TXLNG, TXLNGY, TXN, TXN2, TXNDC11, TXNDC12, TXNDC15, TXNDC16, TXNDC17, TXNDC5, TXNDC8, TXNDC9, TXNIP, TXNL1, TXNL4A, TXNL4B, TXNRD1,
TXNRD2, TXNRD3, TXNRD3NB, TYK2, TYMP, TYMS, TYMSP2, TYRO3, TYSND1, TYW1, TYW1B, TYW2, TYW3, TYW5, TZMP1, U2AF1, U2AF1L4, U2AF2, U2SURP, U2SURP-AS1, U2SURPP1, U4, U47924.1, U47924.2, U6,
U62317.1, U62631.1, U7, U73169.1, U8, U91324.1, U91328.3, U95743.1, UACA, UAP1, UAP1L1, UBA1, UBA2, UBA3, UBA5, UBA52, UBA6, UBA6-DT, UBA7, UBAC1, UBAC2, UBAC2-AS1, UBALD1, UBALD2, UBAP1,
UBAP1L, UBAP2, UBAP2L, UBASH3B, UBB, UBC, UBE2A, UBE2B, UBE2C, UBE2D1, UBE2D2, UBE2D3, UBE2D4, UBE2E1, UBE2E2, UBE2E2-DT, UBE2E3, UBE2F, UBE2F-SCLY, UBE2G1, UBE2G2, UBE2H, UBE2I, UBE2I-AS1, UBE2J1,
UBE2J2, UBE2K, UBE2L3, UBE2L5, UBE2L6, UBE2M, UBE2N, UBE2O, UBE2Q1, UBE2Q2, UBE2Q2P1, UBE2Q2P12, UBE2Q2P13, UBE2Q2P2, UBE2Q2P6, UBE2Q2P7, UBE2QL1, UBE2R2, UBE2R2-AS1, UBE2S, UBE2T, UBE2V1, UBE2V1P4, UBE2V2, UBE2W,
UBE2Z, UBE3A, UBE3B, UBE3C, UBE3D, UBE4A, UBE4B, UBFD1, UBIAD1, UBL3, UBL4A, UBL5, UBL7, UBL7-DT, UBLCP1, UBN1, UBN2, UBOX5, UBOX5-AS1, UBP1, UBQLN1, UBQLN1-AS1, UBQLN2, UBQLN3, UBQLN4,
UBR1, UBR2, UBR3, UBR4, UBR5, UBR7, UBTD1, UBTD2, UBTF, UBXN1, UBXN10-AS1, UBXN11, UBXN2A, UBXN2B, UBXN4, UBXN6, UBXN7, UBXN7-AS1, UBXN8, UCA1, UCHL1, UCHL1-DT, UCHL3, UCHL5, UCK1,
UCK2, UCKL1, UCN, UCN2, UCP2, UEVLD, UFC1, UFD1, UFD1-AS1, UFL1, UFM1, UFSP1, UFSP2, UGCG, UGDH, UGDH-AS1, UGGT1, UGGT2, UGP2, UGT1A1, UGT1A12P, UGT1A6, UGT2A3, UGT2A3P7, UGT2B10,
UGT2B11, UGT2B11-AS1, UGT2B15, UGT2B28, UGT2B4, UGT2B7, UGT3A1, UGT8, UHMK1, UHRF1, UHRF2, UICLM, UIMC1, ULBP1, ULBP2, ULBP3, ULK1, ULK2, ULK3, ULK4, UMAD1, UMLILO, UMODL1, UMPS, UNC119,
UNC119B, UNC13A, UNC13B, UNC13C, UNC13D, UNC45A, UNC50, UNC5A, UNC5B, UNC5B-AS1, UNC5C, UNC5CL, UNC5D, UNC79, UNC80, UNC93A, UNC93B1, UNCX, UNG, UNK, UNKL, UNKL-AS1, UPB1, UPF1, UPF2,
UPF3A, UPF3B, UPK1A, UPK2, UPK3A, UPK3B, UPP1, UPP2, UPP2-IT1, UPRT, UQCC1, UQCC2, UQCC3, UQCC4, UQCC5, UQCC6, UQCR10, UQCR11, UQCRB, UQCRB-AS1, UQCRC1, UQCRC2, UQCRFS1-DT, UQCRH, UQCRQ,
URAHP, URB1, URB2, URGCP, URGCP-MRPS24, URI1, URM1, UROC1, UROD, UROS, USB1, USE1, USF1, USF2, USF3, USH1C, USH1G, USHBP1, USO1, USP1, USP10, USP11, USP12, USP13, USP14,
USP15, USP16, USP17L18, USP17L24, USP18, USP19, USP2, USP2-AS1, USP20, USP21, USP22, USP24, USP25, USP27X, USP27X-DT, USP28, USP3, USP3-AS1, USP30, USP31, USP32, USP33, USP34, USP34-DT, USP35,
USP36, USP37, USP38, USP38-DT, USP39, USP4, USP40, USP42, USP43, USP44, USP45, USP46, USP46-DT, USP47, USP48, USP49, USP5, USP50, USP51, USP53, USP54, USP6, USP6NL, USP7, USP7-AS1,
USP7P1, USP8, USP9X, USPL1, UST, UTP11, UTP14A, UTP15, UTP18, UTP20, UTP23, UTP25, UTP3, UTP4, UTP6, UTRN, UTS2B, UTY, UVRAG, UVSSA, UXS1, UXT, UXT-AS1, VAC14, VAMP1,
VAMP2, VAMP3, VAMP4, VAMP5, VAMP7, VAMP8, VANGL1, VANGL2, VAPA, VAPB, VARS1, VARS2, VASH1, VASH2, VASN, VASP, VAT1, VAT1L, Vault-3, VAV1, VAV2, VAV3, VAV3-AS1, VAX1, VAX2,
VBP1, VCAN, VCF1, VCF2, VCL, VCP, VCPIP1, VCPKMT, VDAC1, VDAC2, VDAC3, VDR, VEGFA, VEGFB, VEGFC, VENTX, VEPH1, VESTAR, VEZF1, VEZT, VGF, VGLL2, VGLL3, VGLL4, VHL,
VIL1, VILL, VIM, VIM-AS1, VIP, VIPAS39, VIPR1, VIRMA, VIRMA-DT, VIT, VKORC1, VKORC1L1, VLDLR, VLDLR-AS1, VMA12, VMA21, VMA22, VMAC, VMO1, VMP1, VN1R2, VN1R38P, VN1R67P, VN2R19P, VNN1,
VNN3P, VOPP1, VPS11, VPS13A, VPS13A-AS1, VPS13B, VPS13B-DT, VPS13C, VPS13D, VPS16, VPS18, VPS25, VPS26A, VPS26B, VPS26BP1, VPS26C, VPS28, VPS29, VPS33A, VPS33B, VPS33B-DT, VPS35, VPS35L, VPS36, VPS37A,
VPS37B, VPS37C, VPS37D, VPS39, VPS41, VPS45, VPS4A, VPS4B, VPS50, VPS51, VPS52, VPS53, VPS54, VPS72, VPS8, VPS9D1, VPS9D1-AS1, VRK1, VRK2, VRK3, VRTN, VSIG1, VSIG10, VSIG10L, VSIG2,
VSIR, VSNL1, VSTM2A, VSTM2L, VSTM4, VSTM5, VTA1, VTCN1, VTI1A, VTI1B, VTN, VTRNA1-1, VTRNA1-2, VTRNA1-3, VTRNA2-1, VWA1, VWA2, VWA3A, VWA3B, VWA5A, VWA5B2, VWA7, VWA8, VWA8-AS1, VWC2L,
VWCE, VWDE, VXN, WAC, WAPL, WAPL-DT, WARS1, WARS2, WARS2-AS1, WAS, WASF1, WASF2, WASF3, WASH2P, WASH3P, WASHC2A, WASHC2C, WASHC2FP, WASHC3, WASHC4, WASHC5, WASL, WASL-DT, WBP1, WBP11,
WBP2, WBP2NL, WBP4, WDCP, WDFY1, WDFY2, WDFY3, WDFY3-AS2, WDFY4, WDHD1, WDPCP, WDR1, WDR11, WDR11-DT, WDR12, WDR13, WDR17, WDR18, WDR19, WDR20, WDR24, WDR25, WDR26, WDR27, WDR3,
WDR31, WDR33, WDR35, WDR35-DT, WDR36, WDR37, WDR38, WDR4, WDR41, WDR43, WDR44, WDR45, WDR45B, WDR46, WDR47, WDR48, WDR49, WDR5, WDR53, WDR54, WDR55, WDR59, WDR5B, WDR5B-DT, WDR6,
WDR62, WDR7, WDR70, WDR70P1, WDR72, WDR73, WDR74, WDR75, WDR76, WDR77, WDR81, WDR82, WDR83, WDR83OS, WDR86, WDR86-AS1, WDR87, WDR89, WDR90, WDR91, WDR93, WDR97, WDSUB1, WDTC1, WEE1,
WEE2-AS1, WFDC10A, WFDC12, WFDC2, WFDC21P, WFDC3, WFDC6, WFIKKN1, WFS1, WHAMM, WHR1, WHRN, WHSC1L2P, WIF1, WIPF1, WIPF2, WIPI1, WIPI2, WIZ, WLS, WNK1, WNK2, WNK3, WNK4, WNT1,
WNT10A, WNT10B, WNT11, WNT16, WNT2B, WNT3, WNT3A, WNT4, WNT5A, WNT5A-AS1, WNT5B, WNT6, WNT7A, WNT7B, WNT9A, WNT9B, WRAP53, WRAP73, WRN, WRNIP1, WSB1, WSB2, WSCD1, WSCD2, WT1,
WT1-AS, WTAP, WTIP, WWC1, WWC2, WWC2-AS1, WWC2-AS2, WWC3, WWOX, WWOX-AS1, WWOX-AS2, WWP1, WWP1-AS1, WWP2, WWTR1, WWTR1-AS1, XAB2, XBP1, XDH, XIAP, XIST, XK, XKR4-AS1, XKR5, XKR6,
XKR9, XKRX, XNDC1N, XPA, XPC, XPNPEP1, XPNPEP3, XPO1, XPO4, XPO5, XPO6, XPO7, XPOT, XPOTP1, XPR1, XRCC1, XRCC2, XRCC3, XRCC4, XRCC5, XRCC6, XRCC6P2, XRN1, XRN2, XRRA1,
XTBD1, XXYLT1, XXYLT1-AS1, XXYLT1-AS2, XYLB, XYLT1, XYLT2, YAE1, YAE1-DT, YAF2, YAP1, YAP1-DT, YAP1P1, YARS1, YARS2, YBEY, YBX1, YBX2, YBX3, YDJC, YEATS2, YEATS4, YES1, YIF1A, YIF1B,
YIPF1, YIPF2, YIPF3, YIPF4, YIPF5, YIPF6, YIPF7, YJU2, YJU2B, YKT6, YLPM1, YME1L1, YOD1, YPEL1, YPEL2, YPEL3, YPEL3-DT, YPEL4, YPEL5, YRDC, YRDCP3, YTHDC1, YTHDC2, YTHDF1, YTHDF2,
YTHDF3, YTHDF3P1, YWHAB, YWHAE, YWHAEP7, YWHAG, YWHAH, YWHAH-AS1, YWHAQ, YWHAZ, YY1, YY1AP1, Y_RNA, Z69720.1, Z82214.1, Z82244.2, Z93241.1, Z93930.2, Z93930.3, Z94721.1, Z95114.4, Z97192.1, Z97192.3, Z97198.1, Z97200.1,
Z97205.2, Z97653.1, Z98742.1, Z98752.4, Z98885.3, Z99572.1, Z99716.1, Z99774.1, Z99943.1, ZACN, ZAR1, ZAR1L, ZBBX, ZBED1, ZBED11, ZBED3, ZBED3-AS1, ZBED4, ZBED5, ZBED5-AS1, ZBED6, ZBED8, ZBED8L, ZBP1, ZBTB1,
ZBTB10, ZBTB11, ZBTB11-AS1, ZBTB12, ZBTB14, ZBTB16, ZBTB17, ZBTB18, ZBTB2, ZBTB20, ZBTB20-AS3, ZBTB20-AS4, ZBTB20-AS5, ZBTB21, ZBTB22, ZBTB24, ZBTB25, ZBTB26, ZBTB3, ZBTB32, ZBTB33, ZBTB34, ZBTB35, ZBTB37, ZBTB38,
ZBTB39, ZBTB4, ZBTB40, ZBTB41, ZBTB42, ZBTB43, ZBTB44, ZBTB44-DT, ZBTB45, ZBTB46, ZBTB47, ZBTB48, ZBTB49, ZBTB5, ZBTB6, ZBTB7A, ZBTB7B, ZBTB7C, ZBTB8A, ZBTB8B, ZBTB9, ZC2HC1A, ZC2HC1B, ZC2HC1C, ZC3H10,
ZC3H11A, ZC3H12A, ZC3H12C, ZC3H12D, ZC3H13, ZC3H14, ZC3H15, ZC3H18, ZC3H3, ZC3H4, ZC3H6, ZC3H7A, ZC3H7B, ZC3H8, ZC3HAV1, ZC3HAV1L, ZC3HC1, ZC4H2, ZCCHC10, ZCCHC12, ZCCHC14, ZCCHC17, ZCCHC18, ZCCHC2, ZCCHC24,
ZCCHC4, ZCCHC7, ZCCHC8, ZCCHC9, ZCRB1, ZCWPW1, ZCWPW2, ZDBF2, ZDHHC1, ZDHHC11, ZDHHC11B, ZDHHC12, ZDHHC13, ZDHHC14, ZDHHC15, ZDHHC16, ZDHHC17, ZDHHC18, ZDHHC19, ZDHHC2, ZDHHC20, ZDHHC20P1, ZDHHC21, ZDHHC22, ZDHHC23,
ZDHHC24, ZDHHC3, ZDHHC4, ZDHHC5, ZDHHC6, ZDHHC7, ZDHHC8, ZDHHC8BP, ZDHHC9, ZEB1, ZEB1-AS1, ZEB2, ZEB2-AS1, ZER1, ZFAND1, ZFAND2A, ZFAND2A-DT, ZFAND2B, ZFAND3, ZFAND3-DT, ZFAND4, ZFAND5, ZFAND6, ZFAS1, ZFAT,
ZFC3H1, ZFHX2, ZFHX3, ZFHX3-AS1, ZFHX4, ZFHX4-AS1, ZFP1, ZFP14, ZFP2, ZFP28, ZFP28-DT, ZFP3, ZFP3-DT, ZFP30, ZFP36, ZFP36L1, ZFP36L2, ZFP37, ZFP41, ZFP42, ZFP62, ZFP64, ZFP69, ZFP69B, ZFP82,
ZFP90, ZFP91, ZFP92, ZFPL1, ZFPM1, ZFPM2, ZFR, ZFR2, ZFTA, ZFTRAF1, ZFX, ZFX-AS1, ZFY, ZFYVE1, ZFYVE16, ZFYVE19, ZFYVE21, ZFYVE26, ZFYVE27, ZFYVE28, ZFYVE9, ZG16B, ZGLP1, ZGPAT, ZGRF1,
ZHX1, ZHX1-C8orf76, ZHX2, ZHX3, ZIC1, ZIC2, ZIC3, ZIC4, ZIC5, ZIK1, ZIM2, ZIM2-AS1, ZKSCAN1, ZKSCAN2, ZKSCAN2-DT, ZKSCAN3, ZKSCAN4, ZKSCAN5, ZKSCAN7, ZKSCAN8, ZMAT1, ZMAT2, ZMAT3, ZMAT4, ZMAT5,
ZMIZ1, ZMIZ1-AS1, ZMIZ2, ZMPSTE24, ZMYM1, ZMYM2, ZMYM3, ZMYM4, ZMYM5, ZMYM6, ZMYND10, ZMYND11, ZMYND12, ZMYND15, ZMYND19, ZMYND8, ZNF10, ZNF100, ZNF101, ZNF106, ZNF107, ZNF112, ZNF114, ZNF12, ZNF121,
ZNF124, ZNF132, ZNF133, ZNF134, ZNF135, ZNF136, ZNF138, ZNF14, ZNF140, ZNF141, ZNF142, ZNF143, ZNF143-AS1, ZNF146, ZNF148, ZNF154, ZNF155, ZNF16, ZNF160, ZNF165, ZNF169, ZNF17, ZNF174, ZNF175, ZNF18,
ZNF180, ZNF181, ZNF182, ZNF184, ZNF185, ZNF189, ZNF19, ZNF195, ZNF2, ZNF20, ZNF200, ZNF202, ZNF205, ZNF207, ZNF211, ZNF212, ZNF213, ZNF213-AS1, ZNF214, ZNF215, ZNF217, ZNF219, ZNF22, ZNF22-AS1, ZNF221,
ZNF222, ZNF223, ZNF224, ZNF225, ZNF225-AS1, ZNF226, ZNF227, ZNF229, ZNF23, ZNF230, ZNF230-DT, ZNF232, ZNF232-AS1, ZNF233, ZNF234, ZNF235, ZNF236, ZNF236-DT, ZNF239, ZNF24, ZNF248, ZNF25, ZNF25-DT, ZNF250, ZNF251,
ZNF252P, ZNF252P-AS1, ZNF253, ZNF254, ZNF256, ZNF26, ZNF260, ZNF263, ZNF264, ZNF266, ZNF267, ZNF268, ZNF271P, ZNF273, ZNF274, ZNF276, ZNF276-AS1, ZNF277, ZNF28, ZNF280A, ZNF280B, ZNF280C, ZNF280D, ZNF281, ZNF282,
ZNF283, ZNF284, ZNF285, ZNF286A, ZNF286B, ZNF287, ZNF292, ZNF295-AS1, ZNF296, ZNF3, ZNF30, ZNF300, ZNF300P1, ZNF302, ZNF304, ZNF311, ZNF316, ZNF317, ZNF318, ZNF319, ZNF32, ZNF320, ZNF321P, ZNF322, ZNF324,
ZNF324B, ZNF326, ZNF329, ZNF331, ZNF333, ZNF334, ZNF335, ZNF337, ZNF337-AS1, ZNF33A, ZNF33B, ZNF34, ZNF341, ZNF341-AS1, ZNF343, ZNF345, ZNF346, ZNF347, ZNF35, ZNF350, ZNF350-AS1, ZNF354A, ZNF354B, ZNF354C, ZNF358,
ZNF362, ZNF365, ZNF367, ZNF37A, ZNF37BP, ZNF382, ZNF383, ZNF384, ZNF385A, ZNF385B, ZNF385C, ZNF385D, ZNF391, ZNF394, ZNF395, ZNF396, ZNF397, ZNF398, ZNF407, ZNF407-AS1, ZNF408, ZNF41, ZNF410, ZNF414, ZNF415,
ZNF416, ZNF417, ZNF418, ZNF419, ZNF420, ZNF423, ZNF425, ZNF426, ZNF426-DT, ZNF428, ZNF429, ZNF43, ZNF430, ZNF431, ZNF432, ZNF433, ZNF433-AS1, ZNF436, ZNF436-AS1, ZNF438, ZNF439, ZNF44, ZNF440, ZNF441, ZNF442,
ZNF443, ZNF444, ZNF445, ZNF446, ZNF449, ZNF45, ZNF451, ZNF454, ZNF460, ZNF460-AS1, ZNF461, ZNF462, ZNF467, ZNF468, ZNF470, ZNF470-DT, ZNF471, ZNF473, ZNF473-AS1, ZNF474, ZNF475, ZNF48, ZNF480, ZNF483, ZNF484,
ZNF485, ZNF486, ZNF487, ZNF488, ZNF490, ZNF491, ZNF492, ZNF493, ZNF496, ZNF497, ZNF500, ZNF501, ZNF502, ZNF503, ZNF503-AS1, ZNF503-AS2, ZNF506, ZNF507, ZNF510, ZNF511, ZNF511-PRAP1, ZNF512, ZNF512B, ZNF513, ZNF514,
ZNF516, ZNF516-AS1, ZNF516-DT, ZNF517, ZNF518A, ZNF518B, ZNF519, ZNF521, ZNF524, ZNF525, ZNF526, ZNF527, ZNF528, ZNF528-AS1, ZNF529, ZNF529-AS1, ZNF530, ZNF532, ZNF536, ZNF540, ZNF541, ZNF542P, ZNF543, ZNF544, ZNF546,
ZNF547, ZNF548, ZNF549, ZNF550, ZNF551, ZNF552, ZNF554, ZNF555, ZNF556, ZNF557, ZNF558, ZNF559, ZNF559-ZNF177, ZNF560, ZNF561, ZNF561-AS1, ZNF562, ZNF563, ZNF564, ZNF565, ZNF566, ZNF566-AS1, ZNF567, ZNF568, ZNF569,
ZNF56P, ZNF57, ZNF570, ZNF571, ZNF571-AS1, ZNF572, ZNF573, ZNF574, ZNF575, ZNF576, ZNF577, ZNF578, ZNF579, ZNF580, ZNF581, ZNF582, ZNF582-DT, ZNF583, ZNF584, ZNF585A, ZNF585B, ZNF586, ZNF587, ZNF587B, ZNF589,
ZNF592, ZNF593, ZNF594, ZNF594-DT, ZNF595, ZNF596, ZNF597, ZNF598, ZNF599, ZNF600, ZNF605, ZNF606, ZNF606-AS1, ZNF607, ZNF608, ZNF609, ZNF610, ZNF611, ZNF613, ZNF614, ZNF615, ZNF616, ZNF618, ZNF619, ZNF620,
ZNF621, ZNF622, ZNF623, ZNF624, ZNF625, ZNF626, ZNF627, ZNF628, ZNF629, ZNF630, ZNF638, ZNF639, ZNF641, ZNF644, ZNF646, ZNF648, ZNF649, ZNF649-AS1, ZNF652, ZNF652-AS1, ZNF653, ZNF654, ZNF655, ZNF658, ZNF66,
ZNF660, ZNF664, ZNF665, ZNF667, ZNF667-AS1, ZNF668, ZNF669, ZNF670, ZNF670-ZNF695, ZNF671, ZNF672, ZNF674, ZNF674-AS1, ZNF675, ZNF677, ZNF678, ZNF680, ZNF681, ZNF682, ZNF683, ZNF684, ZNF687, ZNF687-AS1, ZNF688, ZNF689,
ZNF69, ZNF691, ZNF691-DT, ZNF692, ZNF692-DT, ZNF695, ZNF696, ZNF697, ZNF699, ZNF7, ZNF70, ZNF700, ZNF701, ZNF702P, ZNF703, ZNF704, ZNF705A, ZNF706, ZNF708, ZNF709, ZNF71, ZNF710, ZNF711, ZNF713, ZNF714,
ZNF717, ZNF718, ZNF721, ZNF724, ZNF726, ZNF727, ZNF728, ZNF729, ZNF730, ZNF732, ZNF736, ZNF737, ZNF738, ZNF74, ZNF740, ZNF746, ZNF747, ZNF747-DT, ZNF749, ZNF750, ZNF75A, ZNF75D, ZNF76, ZNF761, ZNF763,
ZNF764, ZNF765, ZNF766, ZNF767P, ZNF768, ZNF77, ZNF770, ZNF771, ZNF772, ZNF773, ZNF774, ZNF775, ZNF775-AS1, ZNF776, ZNF777, ZNF778, ZNF778-DT, ZNF780A, ZNF780B, ZNF781, ZNF782, ZNF783, ZNF784, ZNF785, ZNF786,
ZNF787, ZNF789, ZNF79, ZNF790, ZNF790-AS1, ZNF791, ZNF792, ZNF793, ZNF793-AS1, ZNF799, ZNF8, ZNF8-DT, ZNF8-ERVK3-1, ZNF80, ZNF800, ZNF805, ZNF808, ZNF81, ZNF813, ZNF814, ZNF816, ZNF816-ZNF321P, ZNF818P, ZNF821, ZNF823,
ZNF827, ZNF829, ZNF83, ZNF830, ZNF833P, ZNF836, ZNF837, ZNF839, ZNF84, ZNF84-DT, ZNF841, ZNF843, ZNF844, ZNF845, ZNF85, ZNF850, ZNF850-DT, ZNF852, ZNF853, ZNF860, ZNF862, ZNF865, ZNF875, ZNF876P, ZNF878,
ZNF879, ZNF880, ZNF888, ZNF890P, ZNF891, ZNF892, ZNF90, ZNF91, ZNF92, ZNF93, ZNF98, ZNF99, ZNFX1, ZNG1A, ZNG1B, ZNG1E, ZNG1F, ZNHIT1, ZNHIT2, ZNHIT3, ZNHIT6, ZNRD2, ZNRF1, ZNRF2, ZNRF3,
ZNRF3-AS1, ZP1, ZP3, ZPBP2, ZPLD1, ZPLD2P, ZPR1, ZRANB2, ZRANB2-DT, ZRANB3, ZRSR2, ZSCAN1, ZSCAN10, ZSCAN12, ZSCAN16, ZSCAN16-AS1, ZSCAN18, ZSCAN2, ZSCAN20, ZSCAN21, ZSCAN22, ZSCAN23, ZSCAN25, ZSCAN26, ZSCAN29,
ZSCAN30, ZSCAN31, ZSCAN32, ZSCAN5A, ZSCAN5A-AS1, ZSCAN9, ZSWIM1, ZSWIM2, ZSWIM3, ZSWIM4, ZSWIM5, ZSWIM6, ZSWIM7, ZSWIM8, ZSWIM9, ZUP1, ZW10, ZWILCH, ZWINT, ZXDB, ZXDC, ZYG11A, ZYG11B, ZYX, ZZEF1,
ZZZ3
